FRK human kinase ARCHS4 coexpression
Homo sapiens, Enrichr library ARCHS4 Kinases Coexp

Set type: genes whose expression correlates most with the named gene across public RNA-seq samples
Resource: http://amp.pharm.mssm.edu/archs4

Genes (299):
ABCA9, ABCC9, AC008072.1, AC008565.1, AC009299.4, AC024560.3, AC079753.4, ACOT11, ACSF3, ADAM32, ADAMTSL3, AGO3, AKR1B15, AL023806.1, AL354822.1, ALG11, ALPK1, ANKEF1, ANKLE1, ANKRD20A19P, ANKRD20A3P, ANKRD36BP2, AOPEP, AP002962.1, APOL4,
ARHGAP28, ARID1B, ARL10, ARL17A, ASB3, ASB4, ASPA, ASTN2, ATP10B, ATP5F1AP10, ATP9B, ATXN3, B4GALNT2, BEND6, BLOC1S6, BMS1P17, C12orf60, C12orf76, C2CD3, C4BPB, C4orf36, CA5A, CAPS2, CCDC122, CCDC125,
CCDC144A, CCDC144BP, CCDC169, CCDC171, CCDC30, CCDC90B, CDKL5, CECR7, CEP43, CFAP54, CFAP69, CFAP92, CFLAR, CHST12, CLN5, CMSS1, CNKSR3, CNTNAP3B, CRYBB2P1, CSPG4P12, CSTPP1, CTD-2311M21.2, CTD-2554C21.2, CYB5R4, CYB5R5,
CYP3A5, CYP46A1, CYSLTR1, DDHD1, DELEC1, DMAC2L, DNAJC10, DNM1P51, DPY19L2P2, DYNAP, EFCAB12, EFCAB3, EFCAB6, EFHC1, EPB41L4A, EPPIN, ERVW-1, FAM111B, FAM120C, FAM169BP, FAM221A, FAM228B, FAM241A, FAM47E, FBXL2,
FBXO15, FCRL5, FGF13, FGGY, FNTA, FOXD4L5, FOXL2NB, FSIP2, FTO, GADL1, GALR1, GK5, GLIPR1L2, GNRHR2, GOLGA2P11, GOLGA2P5, GPR137C, GRAMD4P3, GSTM2, GSTO2, GYG2P1, HELB, HLA-DQA1, HLA-L, HNRNPA1P54,
HSD17B2, HTN1, HTN3, HTRA4, IGFL4, INO80C, INTU, IQCF3, KCNB1, KCNE4, KCNJ5, KCNK6, KCNV1, KIAA1328, KIAA2012, KIR3DX1, KLF8, KLRD1, KPNA5, KYNU, LCLAT1, LDHAL6CP, LECT2, LHFPL5, LINC00680,
LINC02898, MAB21L3, MBD5, MC2R, MCF2L2, MDM4, MGAT4C, MMS22L, MORC4, MPV17L, MTRFR, MYLK3, MYORG, NAV3, NEDD4, NEGR1, NFX1, NOPCHAP1, NPAP1, NXNL2, ODF2L, OLA1P3, OR11A1, ORC4, PARP15,
PATE4, PCDHA4, PCSK5, PDP2, PEAK1, PGBD2, PGM5P2, PKD1L2, PLEKHA5, POLR2J3, POTEC, POU5F2, PPIAL4G, PRDM5, PRDM7, PUS7L, RASEF, RDH16, REL, REV3L, REXO1L1P, ROCK1P1, RP1-76C18.1, RP11-10O17.1, RP11-124L9.2,
RP11-153M7.3, RP11-241F15.3, RP11-307A17.2, RP11-308D16.2, RP11-453N18.1, RP11-455G16.1, RP11-47I22.4, RP11-484L7.2, RP11-526A4.1, RP11-536C10.3, RP11-574M7.1, RP11-646I6.3, RP11-749H20.3, RP11-74M13.4, RP11-9J18.1, RP5-1000K24.2, RP5-1063M23.3, RPAP2, RPS4XP5, RPS6KA5, SCART1, SFT2D2, SHC4, SHISA9, SHPRH,
SKINT1L, SLC14A2, SLC22A20P, SLC22A25, SLC27A5, SLC35E3, SLC4A5, SLFN12L, SMAD2, SNX18P3, SOD2, SPATA6L, SPTLC3, SRD5A1, SSTR2, STARD8, STARD9, STK3, STK33, SUCLG2P4, SULT1B1, SULT1C5P, SZT2, TBC1D32, TBC1D8B,
TCAF2, TCTN1, TEX35, TEX9, TFPI, TIGD1, TMC2, TMEM106B, TMEM182, TMEM192, TMEM212, TMEM45A, TOGARAM2, TPH2, TPTEP1, TRAPPC3L, TRIM4, TTC34, TTC7B, UGGT2, UNC80, USP33, UTS2B, VPS13B, WDPCP,
WFDC1, WHAMMP3, WTIP, XAF1, XRCC2, ZC3H11D, ZDHHC15, ZNF26, ZNF280D, ZNF333, ZNF37A, ZNF37BP, ZNF445, ZNF471, ZNF480, ZNF506, ZNF519, ZNF562, ZNF621, ZNF670-ZNF695, ZNF780A, ZNF814, ZNF891, ZSCAN30
